dIDP phosphatase activity
Bos taurus, Gene Ontology annotations

Catalysis of the reaction: dIDP + H2O = dIMP + H+ + phosphate.

Identifier: GO:0097383
Parent terms: is a nucleoside diphosphate phosphatase activity
Aspect: molecular function
Evidence codes: IEA electronic annotation; ISS sequence or structural similarity

Genes annotated directly (1):
- NUDT16 (nudix hydrolase 16): enables, ISS; IEA
